Organism: Rattus norvegicus
Source: miEAA, GO Annotations indirect mature

microRNAs (1):
- rno-miR-25-3p

microRNA set: protein acetylation (GO:0006473)
